PRAMEF5 (Homo sapiens): relations recorded in curated interaction databases

PRAMEF5 interacts with AMBRA1 (BioGRID) [PMID 26186194]; FURIN (BioGRID) [PMID 33961781]; FXYD6 (BioGRID) [PMID 33961781]; PPM1A (BioGRID) [PMID 33961781]; PRAMEF15 (IntAct/BioGRID) [PMID 26186194, 28514442]; PRAMEF4 (IntAct/BioGRID) [PMID 26186194, 28514442, 33961781]; PRAMEF9 (IntAct/BioGRID) [PMID 26186194, 28514442]; PRKN (BioGRID) [PMID 35256949].